# PRPF40A

Organism: Homo sapiens
Source: Harmonizome dataset Pathway Commons Protein-Protein Interactions
Set type: interacting protein
Association: protein-protein associations from low-throughput or high-throughput protein-protein interaction data
Measurement: association by data aggregation

PRP40 pre-mRNA processing factor 40 homolog A (S. cerevisiae).  (NCBI Entrez Gene Database, 55660)

Genes (759):
EIF2S2, ZNF875, DDX39B, BUB1, EBNA1BP2, TRUB1, ARAP1, HIPK1, PIN1, SUMO2, AHNAK, RFC4, ROCK2, DNAJC13, PFKP, TRIP13, CCNT1, TOX4, THOC2, FMN1, MKI67, SMN2, PSMC1, RACGAP1, RPL17,
COPS3, RALY, RAD50, ZFHX3, FYTTD1, DDX1, HNRNPAB, RBM10, PCMT1, DPF2, SF3A1, NKAP, BAG6, KTI12, KRT1, VCL, DDX39A, SRSF2, DEPDC7, PSMD11, WBP4, SMARCA5, RPL31, FUS, SERBP1,
TUBB1, VPS33B, CDK9, DDX19B, DDX18, ZFP14, SEC31B, SRSF6, COPB2, SRSF11, CCT8, FASLG, EIF5B, RPL8, NBN, HNRNPH1, NFIC, SF3A2, RPS6KA4, PRSS1, EXOC3, BCLAF1, EED, ETV6, EIF2S3,
HNRNPL, CAP2, SMC4, TAOK1, SF3B4, PRKAR1A, SEPTIN7, PABPN1, YLPM1, NCAPD2, PAXIP1, ARHGEF1, PWP1, ANXA7, KPNB1, GSDME, PNN, KRT81, MAP7, HDAC2, ORC2, BAZ1A, U2SURP, ITCH, APBB1,
IQGAP1, TRA2A, SETD1B, WWOX, SART1, LRWD1, FEN1, WDR18, BAG2, CTTN, SQSTM1, VRK1, IL1RAP, CSK, WBP11, S100A8, RPS3, GTF3C2, CAND1, COPS5, CEP164, BUB1B, MYH9, RCC2, RNPS1,
CHEK1, NIPBL, RRS1, PTPRF, RFC3, DIAPH3, NEDD4, KPNA1, SF3B2, CCT2, ACIN1, HSP90AA1, CCT5, PCF11, SNW1, CAPZA1, GTF3C3, PPIG, RBM14, CPSF3, EIF4A3, POLR2E, SRSF3, ANXA2, KIF2C,
SF3B1, SNRPD3, STAG1, NACC1, YWHAG, NCOR2, DDX46, NUP37, PRKAG1, RPL37A, ZNF451, MAP2K3, SDK1, NCKAP1L, SERPINB9, STAU1, MMP11, ZNF510, RPLP2, AP3B1, SRSF5, R3HCC1, CTNNA1, RUVBL2, FN1,
AKAP8L, ILF3, CDC23, SHROOM3, EEFSEC, GAS7, SF1, SMARCB1, MLKL, RBM7, PDLIM7, GEMIN4, DMAP1, RBM39, SPTAN1, PSMC3, SKA3, UBE2Q1, YBX1, KRT6B, CPSF6, AURKB, ETF1, YWHAE, GALNT2,
RPL30, NSF, COPS6, PSMC4, BRD8, DYNC1H1, KRT9, SERTAD4, TWF1, CPSF7, YBX3, DHX9, UPF2, SFPQ, KRT33B, BRIX1, CSNK2B, YY1, TMPO, EPS8L2, NR2C2, PARVA, KRT5, FNBP4, MRE11,
TAF12, RPS19, PUF60, HDAC1, GAPDH, FANCI, AURKA, RPS6, BRD4, HNRNPF, CDKN2AIP, SUGP2, PSMD2, SRRM2, KIF21A, SGO2, HNRNPR, DHX8, MATR3, PECAM1, CDC27, CDK11A, ATAD3A, EHD4, MCCC1,
BCL7C, GCN1, POLD1, DDX3X, DNM2, MAD1L1, TRIP12, RPL23, PLK1, DCTN2, SAP18, SMURF1, BABAM1, RPS4X, PLEKHA5, PC, MDN1, FUBP1, PSMD1, MYO15B, RPLP1, VTN, KRT2, SNIP1, EXOC1,
ABCF3, AQR, RPS8, DNAJA1, CALM1, NSUN5, EIF3L, PPP4C, CCT7, UBE2K, EXOC5, RLF, UCHL5, IPO9, PLRG1, MSH6, GATAD2B, CSE1L, NIBAN2, HSPA5, RANGAP1, BLM, PKN2, KIF27, VIM,
RPL6, TAF9, DDX6, MAP1LC3A, CKAP5, SNUPN, PICALM, EIF3E, SRPK2, RPL21, TUBB4B, EXOSC10, SKA2, ABI1, WDR33, CHD1L, CDK13, PSMC2, FMNL3, SMCHD1, TUBA3E, MRPL12, RPL12, SMAD4, SF3A3,
ACTB, DNM1L, PBRM1, BUB3, VASP, ASXL2, GATAD2A, G3BP2, KPNA2, ARK2N, SKA1, TLN1, RPL4, CHD3, LRRC40, EIF3H, SCYL2, DAZAP1, NUF2, RECQL4, GULP1, ZCCHC8, KIF4A, BTAF1, HTATSF1,
SMC2, INTS12, PIAS3, S100A7, USP39, PLEC, SON, PSMC6, BZW2, GTF2I, TRIM28, RPL3, POLR1C, PIAS1, PSMD3, AP1B1, JUN, OLA1, METTL13, RPS9, INTS3, SMARCD1, ZNF638, EEF1A1, PPP2R1B,
RAN, RCOR1, PARP4, PSMD12, DRG1, KIFBP, GTF3C4, HCFC2, COPG2, H1-4, HLTF, CHD4, BARD1, DAAM1, CDC5L, TTK, COPB1, LTBP3, HNRNPK, SYNCRIP, ACTR1A, ELAVL1, INTS1, PRDX3, TRMT112,
TUBGCP2, CPSF1, SNRNP200, MAP2K7, ARCN1, NUCLEOLIN, LRRC47, PPP2R1A, SEH1L, U2AF1, ARFGEF2, FERMT1, DDX23, SUPV3L1, CUL3, PPP2CB, NUDC, TUBB, A2M, DDX41, RIF1, SRP68, YTHDC2, KRT31, RPL7A,
WASF2, SMC1A, ACACB, ARF4, MECP2, BZW1, RPS18, CDC73, ABCF1, SHOC2, SMARCC1, PPP2CA, NELFCD, HSPG2, CPNE3, PKP3, DDX5, WIZ, ARF5, TUBB3, IPO5, HIRA, UBC, CYFIP2, ACTL6A,
MORF4L2, ARID1A, LSM12, RTCB, KDM1A, EFTUD2, GRPEL1, RPA2, HSP90AB1, PPP2R2B, CDK3, EXOSC6, CDK1, RPL23A, NUFIP2, RBM17, KIF11, TCP1, STIM2, CYFIP1, OXSR1, DIAPH1, THOC1, RBBP7, PCCB,
RFC5, MSH2, CDC16, FASN, DYNC1LI2, PSMD13, PDCD6IP, EXOC7, OGT, SEPTIN9, SMARCA2, PRDX1, ILF2, TCERG1, EIF4G2, NR2F6, PURA, RPS11, HDLBP, FRA10AC1, CCT4, FIP1L1, MTREX, SRP72, UBQLN2,
EXOC2, SNU13, KMT2B, DDX19A, EIF2S1, UPF1, CPSF2, LMNA, RPL19, CHERP, COPG1, CNOT1, NUP153, ATRX, U2AF2, CHD8, SRRM1, POLR2A, DCD, ACACA, INTS13, MCM5, TUBA1B, C1QBP, RPS6KB2,
DDX17, DIDO1, NUP155, PCCA, TCEAL9, WDR5, PAK1, PSG5, LARP7, RBM25, MRPS27, CDCA4, TSG101, POGZ, HSPA1B, HBS1L, WASL, RPA3, COPA, SMARCAD1, SUMO1, DOCK1, UTP14A, PTBP1, RAD18,
RPL13, NCAPG, ERG, NR2F2, UBQLN1, RBMX, SETX, HTT, SRSF1, CCNB1, UBR4, HSPD1, DCTN1, PDCD7, CDKN2A, GTF3C1, KRT85, S100A9, ATXN2L, HNRNPM, ADNP, SND1, HNRNPU, RPS14, KRT78,
MYL6, TUBG1, KRT14, JUP, ECH1, RPL36, MED4, RUVBL1, PUM2, NOLC1, RIOK1, NCSTN, ZNF326, PABPC1, UNC45A, RPL14, FHOD1, RPS27L, UBE2N, SRP19, PSMC5, RANBP2, FMNL2, SIRT7, FMNL1,
ZNF341, SNRPB2, RBMX2, RPLP0, UBQLN4, ENAH, DDX21, TBL1XR1, SPTBN1, NOP58, SYMPK, CAPG, RNF2, SNRNP70, PRDX4, KRT10, UBE2I, TARDBP, CSNK2A2, RPS25, PAK4, HIP1R, APBB1IP, DDX42, PHGDH,
MAGED2, ZNF33A, HNRNPC, SIK2, HSP90B1, PFKM, PSD4, ZNF460, HSPA9, RPL22, IRS4, CAPZB, CLP1, EVL, NELFB, HNRNPA1, SUMO3, SRP54, KRT32, RAE1, THRAP3, ZHX1, GSPT1, MCCC2, SEC23B,
CSNK2A1, XRN2, SMC3, RBM15, MLH1, CDC42, WAPL, CUL1, SF3B3, EXOC4, UBA5, WAS, EIF3G, TRAP1, HELLS, DHX15, USP48, AFG2A, TUBA4A, PRPF19, SNRNP40, ACTR2, SRSF7, GTPBP4, PRPF6,
PARVB, LDLRAP1, PCBP2, ARHGEF2, EEF1B2, SMARCC2, DOCK2, RBBP5, PPP1CA, UBL4A, UBE2M, HNRNPD, EIF4A1, LIMS1, CCT3, HNRNPA3, RAD21, RPA1, ZNF267, MVP, RBM45, ATR, LUC7L2, PIK3R4, ATM,
ALB, KRT16, SUGT1, MORF4L1, CPSF4, NONO, GNA14, KMT2D, SDCBP2, HSPA8, NDC80, PRKDC, XPO6, ZC3HAV1, MTA2, ILK, CHD7, NCAPH, IK, EIF3I, HCFC1, CDK12, CCT6A, TIAL1, ANAPC1,
RING1, RBM4, BCAS2, ANLN, PELP1, ZCCHC10, MAP2K2, EPPK1, HSPA12A, API5, NCOR1, EHD1, SMARCE1, PFKL, KHDRBS1, RFC2, PRPF8, TUFM, MBD3, PIAS4, AFG2B, HNRNPA0, POLE, XRCC6, PQBP1,
CSTF3, HNRNPUL1, DSP, HNRNPA2B1, TUBGCP3, RPL24, WIPF1, ORC3, HSPB1

Link: http://www.ncbi.nlm.nih.gov/gene/55660
